capsazepine
Homo sapiens, DSigDB

Evidence: PubChem bioassay activity

Targets (22):
- ALDH1A1 (aldehyde dehydrogenase 1 family member A1): Potency 15.8489 uM; Potency 19.9526 uM
- BAZ2B (bromodomain adjacent to zinc finger domain 2B): Potency 44.6684 uM
- CBX1 (chromobox 1): Potency 44.6684 uM; Potency 50.1187 uM
- CYP1A2 (cytochrome P450 family 1 subfamily A member 2)
- CYP2C19 (cytochrome P450 family 2 subfamily C member 19): Potency 0.3162 uM; Potency 5.0119 uM
- CYP2C9 (cytochrome P450 family 2 subfamily C member 9): Potency 3.9811 uM; Potency 10.0 uM
- CYP2D6 (cytochrome P450 family 2 subfamily D member 6 (gene/pseudogene)): Potency 12.5893 uM
- CYP3A4 (cytochrome P450 family 3 subfamily A member 4): Potency 3.1623 uM
- DRD1 (dopamine receptor D1): Potency 1.9953 uM
- EHMT2 (euchromatic histone lysine methyltransferase 2): Potency 1.9953 uM; Potency 3.5481 uM; Potency 4.7444 uM
- GFER (growth factor, augmenter of liver regeneration)
- GLS (glutaminase): Potency 2.2387 uM
- GMNN (geminin DNA replication inhibitor): Potency 3.5481 uM
- HPGD (15-hydroxyprostaglandin dehydrogenase): Potency 14.1254 uM
- HSP90AA1 (heat shock protein 90 alpha family class A member 1)
- IDH1 (isocitrate dehydrogenase (NADP(+)) 1): Potency 31.6228 uM
- IL1B (interleukin 1 beta)
- MPHOSPH8 (M-phase phosphoprotein 8): Potency 39.8107 uM
- PAFAH1B2 (platelet activating factor acetylhydrolase 1b catalytic subunit 2)
- RGS4 (regulator of G protein signaling 4): Potency 16.8336 uM
- STK33 (serine/threonine kinase 33)
- TDP1 (tyrosyl-DNA phosphodiesterase 1): Potency 7.0795 uM; Potency 8.9125 uM; Potency 13.3359 uM
